Aneurysm, Ruptured
Homo sapiens, Enrichr library DisGeNET

Set type: genes associated with a disease
Resource: https://www.disgenet.org

Genes (9):
- ACE (angiotensin I converting enzyme)
- FN1 (fibronectin 1)
- GDF1 (growth differentiation factor 1)
- IGFBP7 (insulin like growth factor binding protein 7)
- NOS3 (nitric oxide synthase 3)
- PPP1R13L (protein phosphatase 1 regulatory subunit 13 like)
- RNH1 (ribonuclease/angiogenin inhibitor 1)
- SHC3 (SHC adaptor protein 3)
- TGFA (transforming growth factor alpha)
